Set: thymosin
Species: Homo sapiens
Database: Harmonizome dataset GeneRIF Biological Term Annotations
Set type: biological term
Association: gene-biological term associations from literature-supported statements describing functions of genes
Measurement: association by literature curation

Genes (25):
TLR9 MAPK8 BIRC5 HIF1A FGA TMSB15B NOTCH4 IDO1 TMSB10 ITGAV ZYX FASLG FLT1 TMSB15A VEGFA STAB2 CTNNB1 GSK3A HGF AKT1 PDGFRB FAS TMSB4X NOTCH1 ILK
